Dacryocystitis
Homo sapiens, DisGeNET, all sources

UMLS: C0010930
Class: Disease or Syndrome

Score 0.1 to 0.3 (6):
- FGF10 (fibroblast growth factor 10)
- FGFR3 (fibroblast growth factor receptor 3)
- FGFR2 (fibroblast growth factor receptor 2)
- HLA-DRB1 (major histocompatibility complex, class II, DR beta 1)
- TP63 (tumor protein p63)
- BTNL2 (butyrophilin like 2)

Score below 0.1, mostly text-mined (2):
- DCR (Down syndrome chromosome region)
- LYZ (lysozyme)
